# inhibin B complex

Organism: Homo sapiens
Source: Gene Ontology annotations
Aspect: cellular component
Evidence codes: IEA electronic annotation

Heterodimeric hormone composed of an inhibin alpha subunit complexed with an inhibin beta-B subunit.

Genes annotated directly (1):
- INHA (inhibin subunit alpha): part of, IEA

Identifier: GO:0043513
Parent terms: is a inhibin complex
